# ZNF117 (zinc finger protein 117)

Organism: Homo sapiens
Source: ChEA3 tissue library, innate immunity
Content: genes co-expressed with the factor in samples of this tissue

Co-expressed genes (300):
FOXJ3, AR, PPFIBP1, PCDHB6, YBX1, ERLIN2, ADCY8, CDK6, BHLHE22, PCM1, CAPRIN2, LRRC3B, CDK19, PCDHB8, PEX5L, KDM4A, TTC14, EIF4G3, SPOCK1, TMEM184C, RIMS3, ZNF605, PRR16, CACNA1E, DCAF12L1,
CSDE1, PNISR, SQLE, DNM1, DDX17, HDAC9, ZFP69B, SATB2, SGIP1, SMARCA2, MTSS1, SHANK1, TCF12, INTS3, SYT3, CAP1, FOXE1, GABRG2, INAVA, CEP170, AGT, ZC3H11A, RLF, TACC2, HERC2P2,
OTX1, DPY19L3, MAGEB2, EIF4G2, FOXP2, LRRC37BP1, DYNLT5, GLUD2, HS2ST1, XAGE1A, SLC25A36, ZMPSTE24, ZNF280A, TRPM8, SEC63, MINDY2, CHRM3, COL9A2, CDK20, TKTL1, STARD4, CMYA5, BCLAF3, CYP19A1, ZNF292,
ROBO4, R3HDM2, NF1, KIF21B, ZFP69, CTD-2620I22.2, MYO6, UBXN2B, PRR32, BMP8B, PINLYP, XAGE1B, PCDHGC3, TMTC1, TASOR, ZKSCAN1, BACE1, C3orf80, PHF20L1, ASAP2, ZNF623, TTC29, VGLL4, BRD10, CHD9,
PRRC2C, GRIN2D, PKDCC, NKX2-4, MARCHF6, DDX6, RPRD1A, DMTF1, NAP1L1P1, DPF3, POU4F2, SEZ6L2, ANKRD11, XPR1, CHD7, ATP8B2, RPRD2, RAB11FIP5, MRTFB, HP1BP3, RFX7, MBTD1, CLSTN2, TMEM215, CREBZF,
ANKS1A, SP9, PCLO, MTX3, ACACA, NFYC, FAT1, TTC17, PTPRK, SEMA3D, ALX4, UST, TEAD1, USP49, RAB3GAP2, ZNF618, TPR, PCDH20, BPNT2, ASB1, ZNF12, GOLGA8A, ADAMTS15, ADCY6, TWIST1,
SZT2, TAOK1, SOCS7, SPATA31F2P, DOCK6, LRP8, KLHL42, CAMK2D, SLC16A2, MBD5, ZRANB2, BOD1L1, ZNF664, KRR1, DPY19L4, PTPRG, KAT6B, WDR27, CANX, ZNF521, WIPF3, NKX6-1, CELF2, ARHGEF9, MDN1,
NKX3-2, HAPSTR1, SRGAP2B, BAZ2B, PPP1R2P4, HERC1, SPATA31F3, PHF10, MSI2, ZNF385D, ZFP62, NBPF4, DCTN5, ZMYM4, NSD3, SLC35E2B, RND3, NPIPA1, CARS1P2, SYNCRIP, HNRNPU, PCMTD2, DDX42, SH3RF1, KLF7,
CALN1, ATP9A, ZBTB44, PFKFB4, OLA1, KLHL5, SECISBP2, NR2C2, ZSCAN30, AFAP1, DNAJC10, PRPF38A, KNOP1P1, EID1, ZNF260, HECTD4, PJA2, HMGA1P1, NKAPD1, TRIM13, CSPG4P13, BIVM-ERCC5, ZFP30, ATXN7L3B, IPO9,
NOMO1, DDHD2, PCNX4, ZBTB37, BICD1, CLASP1, CLCN3, RBM25, NRG1, ROBO3, HACE1, SCAI, PPFIA4, AKAP9, NT5C1A, SRGAP2C, ZC3H14, ZNF160, DYNC1H1, XPO1, EI24, DTNA, ZFP14, NUDT3, DBT,
DYNC2I1, SETD5, PAK2, ARHGAP32, PDS5B, ZNF678, SREK1, LIX1L, RADX, WDR26, PRKAB2, CCL21, ATRX, ZNF638, ZNF558, KDM3B, SBF2, SMARCC2, SIKE1, PHLDA1, C22orf46P, UBN2, RGS13, MED28, ERV3-1,
ASS1, PRRC2B, TOMM20, PEX1, SNAPC3, FER, SCRN3, SHC2, CECR2, ZMYM2, OGA, CNTNAP3B, IFT81, TDO2, TCEANC2, CASC3, NPTXR, ZFP90, NLGN4Y, APBA2, BCLAF1, LUC7L3, APC, SPA17, PRR14L
